EDE1
Saccharomyces cerevisiae, YeastEnrichr library PPI Hubs BioGRID 2018

Set type: interaction partners of the named gene

Genes (53):
- AKL1 (serine/threonine protein kinase AKL1)
- APL1 (Apl1p)
- ARE1 (sterol acyltransferase)
- BFR1 (Bfr1p)
- BNI1 (formin BNI1)
- CCR4 (CCR4-NOT core exoribonuclease subunit CCR4)
- CMD1 (calmodulin)
- CMK1 (calmodulin-dependent protein kinase CMK1)
- CMK2 (calmodulin-dependent protein kinase CMK2)
- DHH1 (DExD/H-box ATP-dependent RNA helicase DHH1)
- DUF1 (Duf1p)
- ECM29 (Ecm29p)
- EDE1 (Ede1p)
- END3 (End3p)
- ENT1 (epsin)
- ESA1 (NuA4 histone acetyltransferase complex catalytic subunit ESA1)
- ETP1 (Etp1p)
- FRK1 (protein kinase FRK1)
- GTA1 (Gta1p)
- HEK2 (Hek2p)
- HRR25 (serine/threonine protein kinase HRR25)
- ISW1 (chromatin-remodeling ATPase ISW1)
- MLP1 (Mlp1p)
- NAB2 (mRNA-binding protein NAB2)
- NAF1 (RNA-binding snoRNP assembly protein)
- NUP42 (FG-nucleoporin NUP42)
- PAL1 (Pal1p)
- PHO85 (cyclin-dependent serine/threonine-protein kinase PHO85)
- PKC1 (protein kinase C)
- PRK1 (serine/threonine protein kinase PRK1)
- PSH1 (ubiquitin-protein ligase PSH1)
- PXA1 (ATP-binding cassette long-chain fatty acid transporter PXA1)
- RAD53 (serine/threonine/tyrosine protein kinase RAD53)
- RPA34 (DNA-directed RNA polymerase I subunit RPA34)
- RPL2A (60S ribosomal protein uL2 RPL2A)
- RPN11 (proteasome regulatory particle lid subunit RPN11)
- RSC8 (Rsc8p)
- SAM50 (SAM complex subunit SAM50)
- SBP1 (Sbp1p)
- SEC9 (Sec9p)
- SFP1 (zinc-coordinating transcription factor SFP1)
- SGM1 (Sgm1p)
- SLA1 (cytoskeletal protein-binding protein SLA1)
- SLA2 (Sla2p)
- SPC72 (gamma-tubulin complex subunit SPC72)
- SPR3 (septin SPR3)
- SWE1 (tyrosine protein kinase SWE1)
- SYP1 (Syp1p)
- TOM1 (E3 ubiquitin-protein ligase TOM1)
- UBC
- UBI4 (ubiquitin)
- YAP1802 (Yap1802p)
- YCK1 (serine/threonine protein kinase YCK1)
